TRBV2 (Homo sapiens): relations recorded in curated interaction databases

TRBV2 interacts with IGSF21 (BioGRID) [PMID 16169070]; LRIF1 (BioGRID) [PMID 16169070]; SETDB1 (BioGRID) [PMID 16169070].